gga-miR-12248-3p
Gallus gallus, miRDB v6.0

Method: targets predicted by MirTarget, scored from 50 to 100; a score above 80 is most likely real

Predicted targets, score 80 to 90 (2):
- ZNF518A (zinc finger protein 518A)
- PTPN3 (protein tyrosine phosphatase, non-receptor type 3)

Predicted targets, score 90 to 100 (1):
F2RL1

Transcript models since retired from RefSeq, score 80 or more (3):
XM_003641125 XM_015280412 XM_015280413
